Organism: Mus musculus
Source: ChIP-Atlas target genes
Method: ChIP-seq peaks within 1 kb of the transcription start site, averaged over public experiments; at most 1,000 genes are listed

Genes ranked by mean peak score (232):
Syde2, Rps29, Trps1, Glrx2, Cmip, Dvl3, Fhip2a, Klf7, Dnmt3b, Mex3a, Memo1, Aff4, Cep85l, Clcn3, Tpd52, Prmt7, Actr3, Oasl1, Ube2d2a, Ociad1, Ell2, Rcor1, Cilk1, Klhdc4, Dusp5,
Romo1, Nfs1, Scarb2, Alas1, Edaradd, Prag1, Rab35, Rsu1, Jun, Dyrk3, Ebp, Tcf4, Grsf1, Ube2g1, Samhd1, 2410002F23Rik, Ikzf5, Acadsb, Srebf2, Pomt1, Mbnl1, Tmbim6, Pik3ca, 2310022B05Rik, Prkacb,
Hibch, Magt1, Eya1, Klhl2, Rap1gds1, Hps5, Gtf2h1, Rest, Tmem80, Deaf1, Atg12, Ap3s1, Kat2b, Slc41a1, Ezh2, Myc, B3gnt3, Cdk12, Ybx1, Arhgap11a, Ptgr3, Tshz1, Plk3, Gabbr1, Smg7,
Map3k1, Capzb, Pip4k2a, Zfp280c, Dph5, Rfng, Gps1, Arhgap21, Asmt, Ppp1r15b, Pcgf1, Ust, Slc6a6, Sc5d, Enc1, Hdgf, Klf3, Snx11, Zc3h10, Jmy, Xylt2, Kmt2c, Man2a1, Yod1, Pfkfb2,
Slc35d3, Nrip1, Nup214, Rps7, Hlx, Prkce, Cd2ap, Calm1, Psmg2, Cntln, Cep76, Ran, Homer3, Map3k14, Tmem59, Tceanc2, Smad3, Crebzf, Mab21l2, Sf3b4, Gpd1l, Cpne2, Rpl41, Zc3hav1, Inafm2,
Agl, Lmnb1, Sorcs2, Rnf157, Smad6, Egfl7, Klf13, Srm, Cry1, Arl2bp, Kdm2b, Eapp, Rbm48, Pex1, Cabp1, Mxra8, Dusp6, Gprc5c, Klf1, Pelo, Elf4, Ing1, Hk2, Slc25a33, Ctxn1,
Clptm1, Ly75, Usp46, Cnot6, Dlk2, Slc25a39, Uggt1, Tigd5, Eef1d, Rangap1, Otub1, Zfp658, Nkrf, Srrt, Pllp, Usf3, Grpel2, Fndc10, Hacl2, Nhsl3, Nrep, Aqr, Tex14, Pgk1, Plcg2,
Tmem68, Tgs1, Serinc5, Fat4, Kcnab3, Etv4, Tbc1d2, Col23a1, Aurkaip1, Sspn, Dus2, Ddx28, H1f4, Poldip3, Mtcl2, Fnbp1, Asb8, Usp6nl, Satb2, H1f2, Gipc1, Or13d1, Adam11, Higd1a, Fem1a,
Vps26b, Ncapd3, H1f3, Vldlr, Depdc1b, H2bc6, Satb1, Hspb6, Proser3, Naxd, Sypl2, Clp1, Usp3, Cyp26a1, Afg2a, Nudt6, Kmt2a, Rdm1, Ints14, Gtf3c6, Abhd4, Spen, H4c3, Ppp1r10, Mrps18b,
Pcdha12, Ncbp3, Atad2b, Ube2i, Anapc5, H4c17, Ino80d

Factor: Mre11a (MRE11A homolog A, double strand break repair nuclease)
